Gene list: MIER3
Species: Homo sapiens
Database: Enrichr library Enrichr Submissions TF-Gene Coocurrence
Set type: genes that most often occur with a transcription factor in gene lists submitted by users
Resource: http://amp.pharm.mssm.edu/Enrichr

Genes (299):
AGO2, NIPBL, EFNA2, SPRED1, INO80D, COLEC11, KLF4, NLRP6, GPCPD1, NR3C1, SLC16A1, HECA, JUNB, KLF9, EPC1, AZIN1, WNK1, RND3, VEGFA, HSPA13, ZNF292, NFIB, SLC12A2, SP3, PDPK1,
PIK3C2A, EDEM3, FOSL2, JMY, TRPM7, RSBN1, XPO1, CAMSAP2, BCL2L11, KMT5B, RIF1, TRPS1, FRYL, CLIC4, HOOK3, CHD1, WSB1, MBNL1, PRKACB, MIB1, PKN2, GPBP1, RORA, SLC25A36, PUM2,
PTEN, TMEM106B, RC3H1, ACVR2A, TNRC6B, ARID4A, ROCK1, AFF1, TMPO, CDK6, HIPK3, IRF2BP2, LPP, MIER1, DYRK2, FEM1C, TAOK1, AFF4, TRIM23, CEP350, MED13, BRWD1, AEBP2, DMXL1, PDCD4,
IL6ST, CHD2, ZBTB20, RANBP2, FNDC3A, FZD9, CHD9, PCMTD1, CDKN1A, FOXP1, HNRNPU, DDX3X, SKIL, FOS, PANK3, KLF3, NAA15, HOOK2, ID2, CHD6, PTP4A1, ZNF148, EPC2, LRRC58, TXNIP,
TRAF3, PNISR, BACH1, RICTOR, MINDY2, MORC3, EP300, CREB1, MDM2, PHIP, GPI, TOB1, SUCO, ZMYM2, NFIA, JARID2, RB1CC1, DUSP1, BACH2, SRCAP, PHF3, RREB1, ZBTB10, SMAD7, JUN,
TNPO1, CPEB4, SMG1, TCF12, PCGF5, GALNT7, RAB8B, PIGU, NRIP1, ZSWIM6, KLF6, ETNK1, HHAT, ITPR1, SREK1, CLOCK, MYO5A, ROCK2, SGK1, RNF38, GXYLT1, MTF2, CITED2, CBFB, ZEB1,
USP47, ARRDC3, EGR1, TLE4, PRNP, LRIG1, BDP1, CCND2, KMT2C, FNIP1, REV3L, ZCCHC2, RB1, ZEB2, ARL5B, SGK3, BTG1, PXDN, ERBIN, CNOT6L, DCP2, MATR3, KDM7A, OSBPL8, HIPK1,
AURKB, PIK3R1, DPYSL2, DLC1, FRS2, XRN1, PBRM1, GNA13, BTG2, CTDSPL2, RFX7, BAZ2B, RALGPS2, G2E3, ARID2, ATP11B, PELI1, MCL1, BMPR2, ARID5B, ZBTB11, TBL1XR1, HYCC2, CREBRF, DMTF1,
ZFHX3, TSC22D2, BCLAF1, ARHGAP5, TIPARP, MYLIP, PHC3, JMJD1C, CD2AP, PRP4K, FOXO3, ARID4B, MAP3K2, BHLHE40, SP1, RASA2, MBTD1, AKT3, UBN2, CELSR1, ELL2, CCNG2, SBNO1, ANKRD12, OTUD4,
NUFIP2, LIFR, ZFP36L1, MGA, RAPGEF2, TGFBR1, SIRT1, CHEK2, HIF1A, CCNT2, EEA1, POLR1B, POLR1G, YTHDC1, ATAD2B, CPEB2, NFAT5, KIF5B, TNRC6A, UGCG, DEK, SMARCAD1, LBR, LCOR, ZC3H12C,
KLF10, ATP2B1, MAP3K1, LYSMD3, CHD7, ITM2C, MXD1, ZBTB44, FAR1, MEF2C, CTDSP2, KLF12, RAP1B, BBX, YOD1, LARP4, ATXN1, NCOA3, MBNL2, TCF4, KLF7, SYNCRIP, PFKFB3, NR1D2, DDR2,
DHX15, TET2, TFRC, SLC4A7, RHOB, FOXN2, HIVEP2, ATRX, ZBTB41, MED13L, MXI1, HSPA4L, DDIT4, IREB2, KLHL24, HOOK1, PPP1R12A, FCHO2, STAG2, RO60, PPP1R15B, DNAJB4, SUZ12, SLC38A2
